Organism: Homo sapiens
Source: Harmonizome
Sets of genes/proteins extracted from pathway figures in research publications using optical character recognition, updated for 2024

PMC2570299__F3: ABO, GAL, GALE, GALT, NAGK
  Role of GalGlyNAcPVv in V (Pathway Figure Optical Character Recognition, )
PMC10968558__F2: ATXN3, BAX, BCL2, CYCS, VDAC1
  Mitochondrial dysfunction in the pathogenesis of SCA3 (Pathway Figure Optical Character Recognition, )
PMC2628375__F7: HJV, SMAD1, SMAD4, STAT3
  Hypothetical scheme of activation of the murine Hamp1 promoter (Pathway Figure Optical Character Recognition, )
PMC2267299__F1: CBS
  Age-associated perturbations in glutathione synthesis in mouse liver (Pathway Figure Optical Character Recognition, )
PMC3094730__F2: CDH1, FOXP3, SOCS1, SOCS3, TLR2, TLR6
  Dendritic cell control of tolerogenic responses (Pathway Figure Optical Character Recognition, )
PMC11276987__F5: HSF1, IL6, MTOR, NLRP3, SIRT1
  Cellular Senescence and Extracellular Vesicles in the Pathogenesis and Treatment of Obesity—A Narrative Review (Pathway Figure Optical Character Recognition, )
PMC11087724__F3: JAK2, NPY, SOCS3, STAT3
  Detailed leptin signaling pathway in the hypothalamus of chickens (adapted from “Cytokine Signaling through the JAK-STAT Pathway”, by BioRender (Pathway Figure Optical Character Recognition, )
PMC11036733__F6: C1S, CGAS, STAT2, TRIM69
  Dengue virus pathogenesis and host molecular machineries (Pathway Figure Optical Character Recognition, )
PMC3071916__F2: FH, IDH1, IDH2
  Insights into the Pathogenesis and Treatment of Cancer from Inborn Errors of Metabolism. (Pathway Figure Optical Character Recognition, )
PMC11117676__F2: BACE1, EPCAM, FHL2, LEF1
  The nuclear signaling pathway of RIP-mediated EpCAM (Pathway Figure Optical Character Recognition, )
PMC11056900__F3: ATF6, MFN1, MFN2, ROS1
  Mitochondrial and endoplasmic reticulum-associated signaling regulates the molecular mechanism of chronic liver disease (Pathway Figure Optical Character Recognition, )
PMC3092604__F2: BST1, CWH43, PER1, PGAP2, PGAP3
  Lipid remodeling pathways in mammals, yeast and T (Pathway Figure Optical Character Recognition, )
PMC10181252__F2: APC, CTNNB1, GSK3B
  Various flavonoids on the Wnt/Beta-catenin pathway (Pathway Figure Optical Character Recognition, )
PMC219483__F1: CBS, DHFR, FPGS, GSS, MTHFR
  Biochemical pathways of TSH and folate metabolism in Leishmania (Pathway Figure Optical Character Recognition, )
PMC3166148__F3: ACO2, MDH1, PDHB, SUCLA2, SUCLG2
  The citric acid cycle pathway (reprinted from KEGG []) (Pathway Figure Optical Character Recognition, )
PMC3235480__F2: BAD, MTOR, PTEN
  RAF/MEK/ERK and the PI3K/AKT/mTOR signaling pathways are shown (Pathway Figure Optical Character Recognition, )
PMC2685917__F9: AR, BAD, BAX, EGFR, IGF1, IGF1R
  Cooperation of amphiregulin and insulin-like growth factor-1 inhibits Bax- and Bad-mediated apoptosis via a protein kinase C-dependent pathway in non-small cell lung cancer cells (Pathway Figure Optical Character Recognition, )
PMC10149994__F1: IRF3, IRF9, MAVS, STAT1, STAT2
  Reprogramming viral immune evasion for a rational design of next-generation vaccines for RNA viruses (Pathway Figure Optical Character Recognition, )
PMC10379122__F1: AR, ERG, SHBG, TMPRSS2
  Unravelling the Role of P300 and TMPRSS2 in Prostate Cancer: A Literature Review (Pathway Figure Optical Character Recognition, )
PMC3185772__F2: CXCL12, CXCL2, PLG, TLR3
  Regulation of Blood-brain barrier permeability, entry of WNV in the brain and factors involved in the pathogenesis of WNV-induced neuroinvasisve disease (Pathway Figure Optical Character Recognition, )
PMC10125773__F3: IL1R2, IRAK1, MYD88, TRAF6
  IL-1A and IL-1B synthesis and signal transduction pathways (Pathway Figure Optical Character Recognition, )
PMC1599931__F1: EIF4E, PDK1, RHEB
  Phosphatidylinositide 3'-OH kinase/Akt/mTOR signaling pathway (Pathway Figure Optical Character Recognition, )
PMC10838060__F6: AIM2, GSDMD, IRF3, NLRP3, TBK1
  cGAS-STING and pyroptosis (Pathway Figure Optical Character Recognition, )
PMC10902464__F1: AR, GALE, GALK1, GALM, GALT
  Galactose metabolism and CG pathophysiology (Pathway Figure Optical Character Recognition, )
PMC2655983__F3: APC, BRAF, CTNNB1, KRAS, PI3, SMAD4
  Simplified version of colorectal-cancer biological pathway in KEGG database for genes with mutation data in COSMIC (Pathway Figure Optical Character Recognition, )
PMC10528086__F1: APC, CTNNB1, LRP5, LRP6
  When You Come to a Fork in the Road, Take It: Wnt Signaling Activates Multiple Pathways through the APC/Axin/GSK-3 Complex (Pathway Figure Optical Character Recognition, )
PMC10573607__F4: CAD, COMT, IRX1, JUN
  Soluble sugar, cellulose, and lignin contents (Pathway Figure Optical Character Recognition, )
PMC11174838__F3: MTOR, PDK1, TNF
  Resistance Exercise and Essential Amino Acid Intake on Muscle Quality, Myokine, and Inflammation Factors in Young Adult Males (Pathway Figure Optical Character Recognition, )
PMC10648403__F6: CAD, COMT, CPA1, CPA3
  Expression profiles of genes involved in the phenylpropanoid biosynthesis pathway (Pathway Figure Optical Character Recognition, )
PMC10672284__F1: IRAK4, LBP, MYD88, TIRAP, TNF
  Multifaceted functions of (AMPs): (A) Depiction of the signaling pathway involved in Gram-negative bacteria-induced infection caused by lipopolysaccharides (LPS) (Pathway Figure Optical Character Recognition, )

Collection: PFOCR Pathway Figure Associations 2024
